# focal or diffuse nonepidermolytic palmoplantar keratoderma

Organism: Xenopus tropicalis
Source: Alliance of Genome Resources disease annotations
Evidence codes: IEA electronic annotation

A nonepidermolytic palmoplantar keratoderma characterized by focal or diffuse palmoplantar keratodermas with minor or absent nail changes that has material basis in heterozygous mutation in the KRT6C gene on chromosome 12q13.13.

Associated genes (2):
- krt61 (keratin 61): implicated via orthology, IEA based on KRT6C (Hsa)
- krt78.9 (keratin 78, gene 9): implicated via orthology, IEA based on KRT6C (Hsa)

Identifier: DOID:0111710
Synonyms: autosomal dominant focal non-epidermolytic palmoplantar keratoderma with plantar blistering; PPKNEFD
Parent terms: is a nonepidermolytic palmoplantar keratoderma; is a autosomal dominant disease
